Organism: Homo sapiens
Source: ChEA3, ARCHS4 co-expression library
Content: the 300 genes whose expression follows the factor's most closely across public RNA-seq samples

Co-expressed genes (300):
SFRP4, IGF1, PRLR, ESR1, SERPINA6, TRPS1, GDF7, ABCC11, LURAP1L, PKHD1L1, TTC39A, GRHL2, DIO2, STC2, KCTD3, EDNRA, MPP7, MED13L, KRT19, GREB1, GALNT4, SEMA3C, GASK1B, ELAPOR1, ZNF704,
IL6ST, FKBP4, XBP1, TP53I3, CDH1, GSE1, GCG, PTGER3, WWC3, CA12, THSD4, ESRP2, FOXA1, REV3L, ST14, GATA3, EPN3, RAD23B, TSPAN13, HID1, TM9SF3, KCNK2, GUCY1A2, ZNF664, TM4SF4,
SCG5, PALLD, RXFP1, ZNF10, NUS1, SLC7A2, IL20RA, CNOT12, CANT1, SLC9A2, TTR, SPDEF, PPP1R12B, PAK2, DNAJC10, CHGB, FAP, CD46, PCSK2, JUP, ERBB3, TMED10, SPINT1, AGR2, COL3A1,
DLG5, CLTC, CREB3L4, ZMYND11, LPP, MYO5C, ARFGEF3, PIK3R1, TMEM184A, HOXA11, IQANK1, MMP26, SFXN2, SLC30A8, GLYATL3, RAB25, IRS1, EFHD1, ANAPC4, GPR107, CYB561, MT-ND5, ADAMTS9, CELSR1, CPE,
MUC1, CPNE3, DSTN, NHERF1, DHTKD1, RERG, ZNF552, CDC50B, SLC39A6, BNIPL, PCDHB8, PREX1, DLG1, ALDH3B2, EMP2, STARD10, VAV3, ABCA3, ADAM15, GSTM3, ADCY6, TMPRSS13, KRT8, SCG2, AMZ1,
BLTP2, RORB, PAM, SCGN, NUS1P2, ARFGEF1, PURB, HSPB1, TDRD5, NAA20, CRABP2, PABPC4L, ENPP3, SCUBE2, ELF5, ANXA9, CACNG4, RFX6, DEFB124, TMEM132A, PEMT, PDCD4, SCGB2A1, TOM1L1, SLC40A1,
PRICKLE2, RIMKLB, ERLIN2, QPCT, STX18, SEC16A, TBC1D9, ESRP1, GPX3, EIF4G1, ZBTB42, MMP11, EHF, HOOK1, PAPSS2, SMARCD2, CACNA1H, MAP6D1, PXDNL, CYSTM1, ABCA12, NUCKS1, ARFGEF2, CNTN4, JPT2,
MLPH, TPD52, ARHGEF12, PAPOLA, PLCXD3, GC, ISL1, ZC3H11A, CDC42BPG, HPSE2, GPR119, HOXC10, SLC38A4, DEGS2, REEP5, PPM1H, CUEDC1, TMED2, CCDC6, PCYT1A, TJP3, ARL1, PDXDC1, SSH3, MYORG,
CPT1A, JAZF1, ZBTB41, TMEM26, MYOCD, ECT2, TPD52L1, SCARB2, SYT7, ENSA, NR2F2, MON2, PLEKHH2, DAG1, GOLGB1, SLC24A3, WFS1, IL1R1, PTEN, CT62, PARM1, RIN2, TMBIM6, MYOF, FAM174B,
AP1M2, SYCP2, OLFML3, TCN1, INHBB, ALDH1A2, RHPN1, PBX1, SMIM14, DDR1, AGR3, MOB1B, LRP11, CPAMD8, UCN3, AFF4, WWC1, SNX19, ZKSCAN1, SACK1H, ACOT4, PXMP4, FRS2, ATXN1, ERMP1,
IRX5, SLC7A8, MFN1, ARHGAP35, PGRMC1, RAPGEFL1, RAB1B, ARSD, TMEM176B, ANO1, CD99, PAX6, CERS2, TWF1, SH3YL1, FOXL2, TENM3, ATOSA, ERO1B, STARD13, EVPL, PIEZO1, KCNA5, PTPA, C2CD4A,
SPTSSB, PATJ, GFRA1, NEUROD1, LDHB, AKAIN1, TMEM139, RGL3, SEL1L, MSX2, CTNND1, TUSC3, SSR4, SPIN1, MAN1A1, WDR26, ABCC12, MGP, SPTLC2, F11R, CDV3, KAZALD1, RACGAP1, DOK7, GLS

Transcription factor: PGR (progesterone receptor)
